Relations of Homo sapiens NEURL1 in MSigDB transcription factor motif sets, through Pathway Commons

NEURL1 has its expression controlled by E4F1; ESRRA; GATA2; HMGA1; ITGAL; LMO2; MAZ; MYOD1; REPIN1; SP1; STAT6; TCF3; TFAP4; UBP1; ZBTB14.